Relations of Homo sapiens ACP3 in curated interaction databases, through Pathway Commons

ACP3 interacts with ABHD12 (BioGRID) [PMID 28675297]; AIRE (IntAct/BioGRID) [PMID 28514442, 33961781]; ANXA9 (BioGRID) [PMID 33961781]; APOA1 (HPRD) [PMID 15174051]; APOL1 (HPRD) [PMID 15174051]; ATL3 (BioGRID) [PMID 28675297]; ATP6AP2 (BioGRID) [PMID 28675297, 33961781]; AZGP1 (BioGRID) [PMID 24981860]; BAZ1B (HPRD) [PMID 15174051]; BSPRY (BioGRID) [PMID 28675297]; BZW1 (BioGRID) [PMID 28675297]; C18orf21 (BioGRID) [PMID 33961781]; C1orf35 (BioGRID) [PMID 33961781]; C3 (HPRD) [PMID 15174051]; CALR (BioGRID) [PMID 28675297]; CANX (BioGRID) [PMID 28675297]; CAPZA2 (BioGRID) [PMID 33961781]; CCDC103 (IntAct/BioGRID) [PMID 28514442, 33961781]; CCNC (BioGRID) [PMID 33961781]; CCR1 (BioGRID) [PMID 33961781]; CDK15 (IntAct/BioGRID) [PMID 28514442, 33961781]; CDKAL1 (BioGRID) [PMID 28675297]; CIP2A (BioGRID) [PMID 28675297]; CLGN (BioGRID) [PMID 28675297]; CPLX3 (IntAct/BioGRID) [PMID 28514442, 33961781].
ACP3 interacts with CSE1L (BioGRID) [PMID 28675297]; CTR9 (HPRD) [PMID 15174051]; DDOST (BioGRID) [PMID 28675297]; DDX19B (BioGRID) [PMID 26186194]; DHH (BioGRID) [PMID 33961781]; DNAJB11 (BioGRID) [PMID 28675297]; DNAJC16 (BioGRID) [PMID 28675297]; DUSP21 (IntAct/BioGRID) [PMID 28514442, 33961781]; E2F6 (BioGRID) [PMID 33961781]; ECPAS (BioGRID) [PMID 28675297]; EMC1 (BioGRID) [PMID 28675297]; ERBB2 (IntAct/HPRD) [PMID 9705354, 11067847]; ERCC3 (BioGRID) [PMID 33961781]; ERLIN2 (BioGRID) [PMID 28675297]; ESR2 (BioGRID) [PMID 29509190]; FAF2 (BioGRID) [PMID 28675297]; FAM153B (BioGRID) [PMID 33961781]; FANCD2 (BioGRID) [PMID 28675297]; FANCI (BioGRID) [PMID 28675297]; FBXL4 (IntAct/BioGRID) [PMID 28514442, 33961781]; FCF1 (IntAct/BioGRID) [PMID 28514442, 33961781]; FCRL5 (IntAct/BioGRID) [PMID 28514442]; FN1 (HPRD) [PMID 15174051]; FOS (BioGRID) [PMID 33961781]; FOXN3 (BioGRID) [PMID 33961781].
ACP3 interacts with FTH1 (IntAct/BioGRID) [PMID 28514442, 33961781]; GABPA (BioGRID) [PMID 33961781]; GANAB (BioGRID) [PMID 28675297]; GAR1 (BioGRID) [PMID 33961781]; GCN1 (BioGRID) [PMID 28675297]; GOT1 (BioGRID) [PMID 33961781]; GRAMD1A (BioGRID) [PMID 28675297]; HAT1 (IntAct/BioGRID) [PMID 24981860]; HNRNPL (BioGRID) [PMID 28611215]; HSF2 (IntAct/BioGRID) [PMID 28514442]; IFNW1 (BioGRID) [PMID 33961781]; IGHG1 (HPRD) [PMID 15174051]; IGHM (IntAct/HPRD) [PMID 15174051]; IGKC (HPRD) [PMID 15174051]; IL31RA (IntAct/BioGRID) [PMID 28514442, 33961781]; KDELR2 (BioGRID) [PMID 33961781]; KIF3A (IntAct/BioGRID) [PMID 28514442, 33961781]; KLHL11 (BioGRID) [PMID 33961781]; KLK3 (BioGRID) [PMID 24981860]; KRT1 (HPRD) [PMID 15174051]; KRT9 (HPRD) [PMID 15174051]; L2HGDH (IntAct/BioGRID) [PMID 28514442]; LACC1 (IntAct/BioGRID) [PMID 28514442]; LMAN1 (BioGRID) [PMID 28675297]; LRPPRC (BioGRID) [PMID 28675297].
ACP3 interacts with LRRC10 (BioGRID) [PMID 33961781]; MBD4 (BioGRID) [PMID 33961781]; MBNL1 (BioGRID) [PMID 33961781]; MMRN1 (IntAct/BioGRID) [PMID 26186194, 28514442, 33961781]; MON2 (BioGRID) [PMID 28675297]; MRM1 (BioGRID) [PMID 33961781]; MSMB (BioGRID) [PMID 24981860]; MTOR (BioGRID) [PMID 28675297]; NMB (BioGRID) [PMID 33961781]; NOMO1 (BioGRID) [PMID 28675297]; NPPA (IntAct/BioGRID) [PMID 28514442, 33961781]; NT5C1A (BioGRID) [PMID 33961781]; NUDT3 (BioGRID) [PMID 33961781]; NUP210 (BioGRID) [PMID 28675297]; ONECUT1 (BIND) [PMID 14988562]; OR2A4 (BioGRID) [PMID 33961781]; OR5H6 (HPRD) [PMID 15174051]; P4HB (BioGRID) [PMID 28675297]; PAG1 (BioGRID) [PMID 33961781]; PAPPA (HPRD) [PMID 15174051]; PCP4 (BioGRID) [PMID 33961781]; PDIA3 (BioGRID) [PMID 28675297]; PEMT (BioGRID) [PMID 33961781]; PHF11 (BioGRID) [PMID 33961781]; PINK1 (BioGRID) [PMID 33961781].
ACP3 interacts with PLAC8L1 (BioGRID) [PMID 33961781]; PLD5 (BioGRID) [PMID 33961781]; PPP2R2B (BioGRID) [PMID 33961781]; PRNP (BioGRID) [PMID 36543142]; PRSS1 (BioGRID) [PMID 24981860]; PRSS16 (BioGRID) [PMID 33961781]; PTDSS1 (BioGRID) [PMID 33961781]; QPCTL (BioGRID) [PMID 28675297]; RHBDD1 (BioGRID) [PMID 33961781]; RIPPLY3 (BioGRID) [PMID 33961781]; RNF115 (BioGRID) [PMID 33961781]; RPN2 (BioGRID) [PMID 28675297]; RPS6KB2 (BioGRID) [PMID 25324306]; RUNX1 (HPRD) [PMID 15174051]; SARAF (BioGRID) [PMID 33961781]; SEC61A1 (BioGRID) [PMID 28675297]; SEC63 (BioGRID) [PMID 28675297]; SEH1L (BioGRID) [PMID 24981860]; SEMG1 (BioGRID) [PMID 24981860]; SEMG2 (BioGRID) [PMID 24981860]; SH2D3A (BioGRID) [PMID 33961781]; SHBG (BIND/BioGRID/HPRD) [PMID 15862967]; SLC25A6 (BioGRID) [PMID 33961781]; SLC27A3 (BioGRID) [PMID 28675297]; SLC37A4 (BioGRID) [PMID 33961781].
ACP3 interacts with SLC3A2 (BioGRID) [PMID 28675297]; SRPRA (BioGRID) [PMID 28675297]; SSUH2 (BioGRID) [PMID 33961781]; ST6GALNAC6 (BioGRID) [PMID 33961781]; ST7 (BioGRID) [PMID 33961781]; STT3A (BioGRID) [PMID 28675297]; STT3B (BioGRID) [PMID 28675297]; STX17 (BioGRID) [PMID 33961781]; TBC1D22B (IntAct/BioGRID) [PMID 28514442, 33961781]; TEFM (BioGRID) [PMID 33961781]; TEX101 (IntAct/BioGRID) [PMID 30097533]; THEM6 (BioGRID) [PMID 28675297]; TIAM1 (HPRD) [PMID 15174051]; TMEM43 (BioGRID) [PMID 28675297]; TNPO1 (BioGRID) [PMID 28675297]; TNPO3 (BioGRID) [PMID 28675297]; TPPP (BioGRID) [PMID 33961781]; TREX2 (BioGRID) [PMID 33961781]; TSPAN6 (BioGRID) [PMID 33961781]; UBAC2 (BioGRID) [PMID 28675297]; UBC (BioGRID) [PMID 16196087]; UFD1 (BioGRID) [PMID 28675297]; UGGT1 (BioGRID) [PMID 28675297]; VCP (BioGRID) [PMID 28675297]; XPO1 (BioGRID) [PMID 28675297].
ACP3 interacts with XPO5 (BioGRID) [PMID 28675297]; XPOT (BioGRID) [PMID 28675297]; ZIC1 (IntAct/BioGRID) [PMID 28514442, 33961781]; ZNF550 (BioGRID) [PMID 33961781].